microRNA set: DRAP1
Species: Homo sapiens
Database: miEAA, miRTarBase mature

microRNAs (3):
hsa-miR-1-3p, hsa-miR-155-5p, hsa-miR-423-5p
